Phenotype: cell size decreased
Species: Caenorhabditis elegans
Database: WormBase phenotype annotations
Description: The diameter, volume, or area taken up by a cell differs from that measured in control animals.
Identifier: WBPhenotype:0002025
Parent terms: is a cell morphology variant

Genes whose perturbation gives this phenotype (2):
- adt-2 (A disintegrin and metalloproteinase with thrombospondin motifs adt-2;Peptidase M12B domain-containing protein): (allele) WBPaper00038069
- tfg-1 (Protein tfg-1): (RNAi) WBPaper00032029
